# Spastic tetraplegia-thin corpus callosum-progressive postnatal microcephaly syndrome

Organism: Homo sapiens
Source: Orphanet rare diseases and associated genes

A rare neurometabolic disorder due to serine deficiency characterized by neonatal to infantile onset of global developmental delay, postnatal microcephaly and intellectual disability, which may be associated with slowly progressive spastic tetraplegia mainly affecting the lower extremities, seizures, and brain MRI findings including thin corpus callosum, delayed myelination and cerebral atrophy. Additional symptoms include brisk deep tendon reflexes, extensor plantar responses, behavioral abnormalities (such as irritability, hyperactivity, sleep disorder), abnormal hand movements and stereotypy.

Associated genes (1):
- SLC1A4 (solute carrier family 1 member 4): disease-causing germline mutation(s), PMID:25930971 PMID:26041762 PMID:26138499

Identifier: ORPHA:447997
Parent terms: is a Neurometabolic disorder due to serine deficiency; is a Rare syndromic intellectual disability without multiple congenital anomalies/dysmorphic syndrome
